# Cole-Carpenter syndrome

Organism: Saccharomyces cerevisiae S288C
Source: Alliance of Genome Resources disease annotations
Evidence codes: IEA electronic annotation

An osteogenesis imperfecta characterized by craniosynostosis, communicating hydrocephalus, ocular proptosis, marked postnatal growth failure, and distinctive facial appearance.

Associated genes (2):
- EUG1 (protein disulfide isomerase EUG1): implicated via orthology, IEA based on P4HB (Hsa)
- SFB3 (Sfb3p): implicated via orthology, IEA based on SEC24D (Hsa)

Identifier: DOID:0060438
Synonyms: bone fragility with craniosynostosis, ocular proptosis, hydrocephalus, and distinctive facial features
Parent terms: is a hydrocephalus; is a osteogenesis imperfecta; is a syndrome; is a craniosynostosis; is a Eye Abnormalities
